Organism: Homo sapiens
Source: Harmonizome dataset GO Biological Process Annotations 2023
Set type: biological process
Association: gene-biological process associations from curated gene annotations
Measurement: association by literature curation

Genes (8):
- EREG (epiregulin)
- FOXO4 (forkhead box O4)
- ID2 (inhibitor of DNA binding 2)
- IGF2 (insulin like growth factor 2)
- PTBP1 (polypyrimidine tract binding protein 1)
- RBPMS2 (RNA binding protein, mRNA processing factor 2)
- TCF23 (transcription factor 23)
- ZBED6 (zinc finger BED-type containing 6)

Gene list: negative regulation of muscle cell differentiation
Any process that stops, prevents, or reduces the frequency, rate or extent of muscle cell differentiation. (Gene Ontology, GO_0051148)
Link: http://amigo.geneontology.org/amigo/term/GO_0051148
